Disease: autosomal dominant intellectual developmental disorder 30
Species: Homo sapiens
Database: Alliance of Genome Resources disease annotations
Description: An autosomal dominant intellectual developmental disorder that has material basis in an autosomal dominant mutation of the ZMYND11 gene on chromosome 10p15.3.
Identifier: DOID:0070060
Synonyms: autosomal dominant intellectual developmental disorder-30 with speech delay and behavioral abnormalities; autosomal dominant intellectual disability 30; autosomal dominant mental retardation 30; autosomal dominant non-syndromic intellectual disability 30; MRD30; ZMYND11-related condition
Parent terms: is a autosomal dominant intellectual developmental disorder
Evidence codes: IAGP association of genotype and phenotype

Associated genes (1):
- ZMYND11 (zinc finger MYND-type containing 11): implicated, IAGP
